Organism: Bos taurus
Source: Gene Ontology annotations
Aspect: molecular function
Evidence codes: IEA electronic annotation

Genes annotated directly (1):
- ERBB2 (erb-b2 receptor tyrosine kinase 2): enables, IEA

GO term: RNA polymerase I core binding
Binding to a RNA polymerase I core enzyme, a multisubunit eukaryotic nuclear RNA polymerase typically composed of seventeen subunits.
Identifier: GO:0001042
Parent terms: is a RNA polymerase core enzyme binding
